Organism: Caenorhabditis elegans
Source: WormEnrichr library Phenotypes WormBase 2018
Set type: genes associated with a phenotype

Genes (27):
disl-2, his-62, eif-2Balpha, elo-3, nmtn-1, cap-2, srpa-72, rbm-28, Y71F9AL.12, rpl-10a, his-60, crt-1, hsp-4, vps-37, his-46, rabr-2, rpoa-49, his-31, wwp-1, nfyc-1, Y82E9BR.2, cpl-1, arf-6, exos-3, eif-2gamma,
his-64, his-56

Gene list: intestinal degeneration WBPhenotype:0002428
